Organism: Homo sapiens
Source: GTRD 20.06 (part 1 of 4)
Method: at least one ChIP-seq meta-cluster of the factor in the promoter, -1000 to +100 bp from the transcription start site

Bound genes (10659):
DENND10, LITAF, ABAT, DAZAP2, DOCK7, CAPN14, FYTTD1, STAM-DT, ZNF446, RNU6-635P, OR7E23P, NDRG1, ENSG00000196826, SND1, OST4, ATG4D, CCDC77, SCARNA18B, ZNF740, IGLV3-19, RNVU1-15, UST, MUS81, TRMT13, NMNAT1,
SREK1IP1, PEX26, GPR35, AP003059.2, ENSG00000235361, MYO3B-AS1, GID4, AL139099.1, PINX1, AC234917.1, AC010997.3, IDI1, MIR549A, LACC1, AC013549.4, ZNF767P, AL163051.2, MIR548Q, LRRC38, TNFRSF10B-AS1, SNRPD2, PAFAH1B2, NAA10, KCTD21-AS1, MRPL57,
CPNE8, NUP98, DARS1, PZP, NHSL3, NCKIPSD, EVI5L, SDE2, BRMS1, ZC2HC1C, NDUFC2, ZNF747, MAGOH-DT, PPM1L, RBBP4, UBAP2L, COL4A2, LENG8-AS1, ZNF688, AKIRIN2, KIAA0408, IL23A, GLIPR1L2, USP4, RTL10,
PCCB, CKLF, LIX1L-AS1, HIKESHI, ASXL1, LINC02159, DNAJC12, AC006482.1, ENSG00000130703, PTEN, KDSR-DT, ZBTB26, SYPL1P2, CENPQ, RNA5SP21, ENSG00000235993, ZNF554, SDS, BLTP3B-DT, RACGAP1, BUB1B, BRCA1, KICS2, LMBR1, COQ10A,
UBR7, BAG1, AL136301.1, ZNF134, RALGDS, LOC107984807, C21orf91, ENSG00000261471, DZANK1, ITFG2-AS1, GTF2F2, MIR4258, PPIP5K2, NEDD1, RNU6-161P, LOC124906148, PDE4B, AC120042.1, UBR1, PPT2, RMND1, C4BPAP2, ENSG00000226808, ENSG00000229999, ZBTB21,
ARIH2, SMARCD3, KBTBD6-DT, AC134043.2, MRPS21, CRHBP, AL390774.2, MBIP, TMEM223, EIF5A2, ZEB2, ENSG00000256514, ENSG00000258529, AC137834.2, ENSG00000259022, HBS1L, MFN2, KDELR1, SAAL1, SEPTIN7P9, SYNPO, ZNF266, PURG, PWP1, GDPD1,
ENSG00000253455, ARL5A, ZNF354B, ENSG00000274322, ENSG00000227775, AL161640.1, COX6B1P6, MYL6B, RNA5SP40, TOX4, ALDH1L1, RNASEH2A, HECTD3, ENSG00000280028, AURKA, CD163, KCTD10, CDON, SMUG1, EIF2B3, CCDC170, RPA2, SREBF1, LMAN2L, ZNF20,
LOC105369728, DCLRE1A, AMZ2, RBFOX2, TMEM126A, PRMT3, PCNA, EIF2D, DEAF1, ENSG00000180071, RNU6-1003P, ACSM2B, EP400P1, AC006058.3, CRLF3, ENSG00000261645, PI4KA, CASP3, RPRD1A, AC010834.1, LOC124901619, PPP1CB, ENSG00000276089, ENSG00000279620, BEST3,
ATXN10, EIF4A2, ARSK, LINC02653, TUBB3, MIR1224, GPAT3, SHLD2, R3HDML-AS1, SAP30, TARS2, ENSG00000278985, TAT, PRAME, AC092295.1, CCDC102A, SNAPC2, EML6, B3GALT6, ENSG00000277602, UFC1, KLHL28, ZNF512, EFCAB5, ZNF280D,
NUFIP1, RPAIN, INSIG1, GSTCD, MTA1, HBP1, DOCK10, DLX2, AC073896.5, DGUOK, Y_RNA, LEMD2, FGF7, GDPD5, CIAO3, MTMR4, PRPF19, COSMOC, METTL5, NDUFAF3, SARS1, ENSG00000227745, ATP5MG, ZNF143-AS1, LINC00941,
SAG, DGKD, SUPT5H, OSER1-DT, DDX20, ENSG00000269307, HEPN1, CSE1L, FCF1, FEM1AP3, CCDC9, PPP1R2, ATAD3A, CD82, MLST8, ETF1, PARP14, CCNYL1, PRRC2A, PEF1, PI4KB, HMBS, ZEB1-AS1, SLC15A3, ENSG00000282827,
ASIC1, MAN1B1, KAT7, PARD3, PXDN, ABHD14B, DCX, CFAP43, KDM2A, SPPL2B, GPR107, LAMB3, TSC22D1, SH3BP1, LOC100419624, EXT1, IGLVI-70, AC010969.1, ENSG00000258036, DKK1, NANOS3, TMEM101, ACTG2, PCM1, RRAGC-DT,
MYH3, ENSG00000271855, BRAF, PSMB1, ARHGAP19, ENSG00000273252, PIWIL2, RALGAPB, NHEJ1, PRKAA1, DUSP10, GPSM3, PIGX, AP001046.1, TTC39A, NME1-NME2, KLK15, ACTB, LOC107985532, ANKRD12, ZFAND1, NICN1, LOC124900332, MAML1, ARHGAP26,
ENSG00000280014, LOC124904686, SNORD115-34, TOMM22P6, RGS2, RTN3, MRPL4, ZKSCAN3, ELMOD3, ATP7B, HLA-DQB1, TRGV5, ENSG00000156273, PNPLA8, AC007250.1, DCUN1D2, FUS, ENSG00000259288, PRANCR, MECR, FBXO34-AS1, ZNF775, CSTF3-DT, ACADVL, GNB1L,
NTAN1, DNAAF10, ENSG00000248571, KDSR, AC073389.1, AL136531.1, OTUB2, VARS2, DIRAS2, ENSG00000279509, MIR5188, STIL, SLCO2B1, CNPY3, UTP25, SAMD4B, CDC5L, LRRC8C-DT, TSEN34, NFAT5, ZNF580, SNHG25, AC018755.4, RAB14, SNORD54,
WBP1, ADAT3, ENSG00000243025, DRP2, SLIRP-OT1, GPN1, PAFAH2, ZNF92, TREX1, IREB2, ENSG00000244720, PCNP, ATL1, MIR762HG, ARPC5L, GFM1, ENSG00000249738, ENSG00000176124, PDE4C, AC003092.1, UGT2B15, CTNND2, PPARA, THBS4, ENSG00000279071,
RAB4A, ZNF283, AGBL2, ENSG00000234773, RNU6-370P, JMJD4, CIRBP, WDR83, ZNRD2, AC005261.3, RIMS1, CHP1, C1orf21, FBXO16, ENSG00000260851, LCK, RN7SL622P, ENSG00000258623, PCAT7, GMDS, AC007403.1, ENSG00000145391, FBRS, THAP9-AS1, ENSG00000229647,
DIABLO, ALDH4A1, TUBA4A, FBXO33, AC008443.4, AC092944.1, DCTN5, FAM43B, TMX2-CTNND1, RRP7BP, GPR17, LOC100420320, RNU7-1, AC026401.2, PRDM15, SAT1, AL157400.5, GORAB, LOC100419318, CDC42BPA, ENSG00000223473, ENSG00000247373, HMGN4, SLC25A23, TEX2,
POFUT4, MPDZ, RNU6-47P, LINC01431, TRAV13-2, ANK2, ALG1, RNU6-673P, SEC22C, AL451137.2, PSMB3, AL389889.1, TRPM7, LOC124900464, ENSG00000244167, ANKRD13D, ZDHHC2, SLF1, CEP162, HELQ, RN7SL726P, RGS5, RAPGEFL1, CHRNE, RNU6-7,
C11orf98, B4GAT1, METTL14-DT, KIF20A, CUL3, SETD4, MTND3P21, AC090607.5, SNAPC3, RPS21, AMPH, MIR325HG, IQCC, NOP9, MON1B, ENSG00000234835, CDK10, ENSG00000234509, MME, CA5BP1, GAL3ST4, SF3A2, NUDT3, RNU1-108P, MCFD2,
CCDC158, NLRP2B, USP21, DUSP26, GLMN, TMPOP2, ENSG00000263435, ENSG00000259265, ICE1, RN7SKP252, C9orf78, RAD21L1, GBP6, ENSG00000276185, FHIT, DPH5, VPS51, FTCD, VPS13A, PCDHGA7, BMP2K, FAM174B, DOCK8, NEK2, THRAP3,
AC116036.2, IL10RB, SAP18, H4C5, PPIAP84, HTRA2, ALDOA, ARHGAP45, LINC00471, SPNS1, QTRT2, RPS6P9, EIF4G3, ZNF546, NR2F2-AS1, DNAJC8, HDAC4-AS1, SNRPD1, C2CD3, ENSG00000233723, TACR2, PBX1, OSBP2, KRTAP4-4, AC103949.1,
AQP6, VAC14, TOMM5, SGF29, AC073288.1, ZNF708, BFAR, ITCH, ABCA7, HNRNPM, CP, TFCP2, INSIG2, AC091820.2, AASDH, RNU6-1059P, ENSG00000249312, POGLUT1, MAGOH, LINC02981, CHL1-AS1, KBTBD6, CFB, ANKZF1, MRO,
ARHGEF2, LRCH4, ENSG00000244300, PKIG, RNF141, LSM14A, IGF1, SKA1, CREB5, KIF23, CCAR1, ENSG00000275980, TOR1AIP2, IFIT2, ZNF213, LY96, NADK2, ZBTB4, ANG, RNA5SP318, ABCF1, LOC93429, N4BP2L2, FOXM1, NDRG4,
ENSG00000178636, PPP1R3D, AL590714.1, UBASH3B, HACD1, TRD-AS1, TRERF1, DNMT1, RNA5SP152, AL138694.1, PBRM1, GDPGP1, CRYGA, ENSG00000234565, POLR1C, PSMD14, RHEB, ENSG00000278587, ICAM4-AS1, AP003692.1, LCA5, TRBV27, ACBD3, PITHD1, ENSG00000242198,
MRPL54, RHOXF1-AS1, TRAJ32, RPS26, LINC01562, AFMID, AC004895.1, LIMD2, AC104653.2, TRA2B, POLR2E, MIR521-2, RYR2, NEGR1, TUSC2, CENATAC, CNOT8, ENSG00000283549, HADH, NR2F6, GEMIN2, RPL23AP79, GATM, STX1A, HHIP-AS1,
UBP1, BTBD1, BCL3, DAPP1, ENSG00000270342, LOC101928893, GET4, GNAL, AC131009.3, FBH1, IRAG1-AS1, ANKRD36B, GABRB3, SCARNA21B, ENSG00000224751, PDCD4, NRG4, MTOR, ZNF37A, C1GALT1, ZBTB32, SPATA17, ABCC8, AL034548.1, LRRC14,
CHRNB1, CUL9, TMEM209, TTC32, ENSG00000189089, RDM1P5, ADCY7, ZNF175, PIPOX, SERTAD1, KIF2A, CCS, RN7SKP123, RFXANK, RPL37A-DT, CCDC91, ALDOC, RBM8A, RPL26L1, APOC1, AL157392.4, KCNN3, AC104063.1, PPP1R14B, ALDH18A1,
ENSG00000245261, PROM1, SNORD32A, FAAP100, AC005863.1, BCAN-AS2, AC007495.1, ATF5, AC008686.1, ZNF317, NEDD9, SMPD4P2, CAP1P2, RPL27A, METTL8, MIR3181, DHRS9, PPWD1, TSPYL1, NDUFB4, LENG8, GPRASP3, KIAA0586, LYPD5, SMARCAD1-DT,
PGBD2, LOC101929609, RPS3A, CFAP52, HSD11B1L, AL138831.2, RPL7AP47, PICALM, MIB2, GABRR3, GNA15-DT, PRR19, NDUFS1, SATB1, ADAMTS9-AS1, ATF6B, FAM157D, RN7SL863P, LOC100422188, GNAT1, CATSPERG, MRPL11, ECE1, ATP2A2, RALGAPA2,
USP8, ENSG00000279989, TEX41, PCBP3, CYP27C1, CMIP, FLNB, KRT25, MAGED1, MIR7152, TMCC2, NFATC2IP, RN7SL116P, EGLN3, DAB1-AS1, Z99943.1, NUF2, HDAC2, MTIF2, WWTR1, ISY1-RAB43, PIGL, ENSG00000234624, ENSG00000229386, SYNGR4,
IGLV3-16, AC093459.1, DNAJC1, CCDC85C, NAV2, SH2D4A, ITFG2, TOM1L2, ENSG00000275406, SLC26A7, EDEM2, MRPL42, JSRP1, CHD8, H2AC21, CCDC28A-AS1, SNORD118, MIR3143, ENSG00000277108, IRF2BP1, PIGB, DNAJB12, SNORA21B, CTNNBIP1, NF2,
GSDME, AL008718.2, RN7SL382P, TNIP3, ENSG00000224157, CHM, H3C10, EIF4B, AL512643.1, ETV6, UQCRB-AS1, DENND2B, POC5, AADAT, FAM117A, CCAR2, FERMT3, PRKD3, RNU6-777P, ATF6, ID2, ALAD, NUP85, SH2D3C, SLC10A7,
ENSG00000196295, NUP88, KCTD14, LOC124900311, ZNF547, AC092954.2, CSK, WWP2, HSF2BP, ENSG00000253456, CLOCK, ACOT7, RN7SKP196, GUSB, ENSG00000231504, AL353614.1, CPB2-AS1, SEC31B, MIR4727, ENSG00000271538, ENSG00000280530, SHOC2, SCN9A, DNAI1, ACTR1A,
CLPTM1L, NPR3, AKR1A1, SNX1, AGMO, AC103591.3, CDCA5, CRELD1, CPED1, ZNF558, LINC02870, AC083880.1, TIGD7, AKAP1, ENSG00000248925, CLEC2D, ARHGDIB, RNF44, ENSG00000228350, TCEANC2, WDR62, SMPDL3B, MROH1, ENSG00000254569, DNAJC10,
UVSSA, ENSG00000267640, IKBKB, MGRN1, TXNDC11, KCNA1, IGKC, VAV3-AS1, CCDC59, TANGO6, CRACR2B, PSMA3, TMT1B, MPZ, AC016252.1, CXCL13, GPAM, COX7A2, ZRANB2, RNU4-32P, RNU4-1, CFAP70, RNU6-918P, GALNT7, UNC13B,
RPL10P7, TULP2, AL359258.2, ZFYVE28, EXTL1, AL354977.1, NORAD, AC026191.1, MICB, JUND, KIF22, BAZ2B, RNU6-1243P, UPF2, AC092171.4, PSMC1, TBCC, PPFIA4, ENSG00000262660, MTCL2, AL139349.1, GART, LOC124902629, RAD52, NIT2,
ENSG00000249278, SEMA4A, CEP85, TBP, PIP4K2C, NDOR1, AC015795.1, SLC9A8, COTL1, ENSG00000240520, SPRTN, AL135787.1, C20orf203, APBB2, ASPH, TRAM1L1, AC084871.1, POLDIP2, COA3, AL591222.1, ANKRD1, LRP3, MIR3921, ENSG00000234647, RN7SL282P,
EIF4E, ENSG00000254308, ELOVL5, ENSG00000251482, AC079305.1, TNFSF10, PHF20, ENSG00000234494, HDAC6, MED23, MATCAP2, ENSG00000257767, PLEKHA8, BLCAP, MTCO1P58, TIGD4, SLC2A5, XKR9, SLC52A3, HIF1A, ABCC5, TNPO1, RPL7L1P8, PKIA-AS1, ATP5F1AP4,
DEPDC4, TINAG, PSMD5, RBM33-DT, CFAP119, AP001442.1, TAF11, TASOR2, CPSF3, ADGRV1, TADA2A, VWA5B2, VDAC3, RNY3P11, PLPP3, IPO13, SMYD2, PFKP, RMST, FBXW2, BFSP2, ENSG00000223621, PAXBP1, ENSG00000228327, ENO1-AS1,
UNC119, PMF1, LOC101928994, KIF9, RNU4-84P, SHARPIN, ENSG00000212978, CDV3, ENSG00000231471, ENSG00000275645, HACL1, MPND, BRCA2, RNU2-2, CTTNBP2, RNU6-150P, ZNF224, SHISA5, ENSG00000235079, AC110058.1, TTC14, ECPAS, TRANK1, NDUFS2, H4C8,
GMIP, NAF1, REX1BD, SEC13, ENSG00000259080, ENSG00000229539, PRSS2, ENSG00000227790, AP003068.1, ENSG00000279189, GPR176, CHST7, TXLNG, CSF2RB, GATA2, PLA2R1, GJA1, EXOC5, HEMK1, ZBTB44, CARHSP1, S1PR2, PTBP3, GLO1, ENSG00000232493,
C1GALT1C1, CRPPA, ENSG00000272104, SEPSECS, CRBN, ACACB, RBM25, EPSTI1, TIMM22, ENSG00000244560, AC090826.2, DECR2, PTPRS, SPRYD4, MIS18A, TRPV2, LINC01485, EPC1, ALKBH3, STOM, FIBP, TRAPPC1, NMT1, SYNE2, TPX2,
FUT4, SLC50A1, BMF, THOC7, ENSG00000267001, TFE3, UCKL1, EEF1E1, UBE2B, AL133445.2, LOC124900473, TMEM37, SUZ12, KLHL24, TIMMDC1, ZEB2-AS1, DPM3, LINC03125, ENSG00000258674, ENSG00000236269, LIMS1, ENSG00000177738, ENSG00000248092, REG4, ENSG00000235689,
SLC20A1, ENSG00000226942, TSC22D2, TFB1M, EIF2AK1, LOC105370460, CALCOCO2, PAN2, BPGM, AC114489.1, RCOR3, TTC17, EPS8L1, PNO1, ITIH1, SSX1, RBM15, LOC105376892, ZCCHC14, KLHDC10, ENSG00000281772, PSMD1, LINC01504, LIN37, SNIP1,
CBR1, TTC23, ATP2C1, AL359878.1, HNF4A, PITPNM2, MYBL1, STK39, TCL1A, LOC124900558, ABCG1, AC055811.1, PAQR4, PTRH2, AL390760.1, LDAH, C2orf69, FMO4, AP003354.2, PKIB, PRKCSH, IBA57-DT, PRPF39-DT, ENSG00000280265, AC112907.1,
SINHCAF, YLPM1, CHSY3, SLC25A32, ZNF639, SLC35A4, TSSC4, ENSG00000274823, NSUN2, MINPP1, MFF-DT, TSEN2, GAREM1, AC074099.1, AC012676.3, FIS1, PRIM1, NCOR1, TTLL4, AC090206.1, ARMH3, ITPKC, PAOX, ASNS, CEP70,
AL390816.1, ENSG00000223635, FCGRT, FTO, ENSG00000248846, DNAJB2, HOMER2, TTC9-DT, ENSG00000235549, ADIPOR2, RNU6-951P, ENSG00000255513, CAMTA2, ANO4, DCAF8, ZNF585A, MRPL21, ATP2A1, CCDC107, BMS1P4, SNRPB, ZZEF1, EARS2, ADAM22, ENSG00000233858,
IRF9, ENSG00000213650, MYO9A, NAP1L4, CPEB2, TMEM50B, ATXN3, CCDC32, ENSG00000259053, VCPKMT, AL590787.1, ENSG00000240708, ZNF211, TYK2, ENSG00000237831, ENSG00000250642, RFX8, CTNS, HNRNPF, LINC03022, HNRNPUL1, CHID1, COPE, NEK11, CCNQ,
ONECUT2, AC010333.3, RNU6-331P, MSN, ZNF833P, DPH7, VAPA, OXNAD1, HMGXB3, PLEKHA4, AL157937.1, RNU6-667P, CCDC174, RNVU1-21, ENSG00000278754, RNU6-1329P, ENSG00000279243, KCNU1, ZNF93, TTC13, NAA80, TOB1, TIPARP, ABCA8, ENSG00000259685,
PCGF1, ENSG00000278898, ENSG00000226822, CTH, LOC100652758, LTBP3, GOLM2, FPR2, SLC12A8, KRIT1, ZNF146, REM1, ENSG00000279753, PNRC2, RPL7, APBA3, RASAL3, ENSG00000260113, MSANTD4, FRA10AC1, TBL1X, PTCH1, MAF1, USF1, AQR,
NDUFC1, USP22, SIRT1, HLA-DMB, ABCA15P, ACO2, ENSG00000254027, TMEM184B, TMEM126B, RPS27A, GCNT2, LINC02288, SAFB2, AC131971.1, MARCHF6, DCAF5, CAPS2, RN7SL62P, LINC00964, FOXJ3, LINC01484, MOB3A, MAGOHB, AC084018.2, PIGU,
ENSG00000273047, ENSG00000257113, PLEKHH1, AC115618.1, SNORD113-5, STOML2, KHDC1-AS1, AC104463.1, PDP1, SMARCD1, ATG9A, ENSG00000236953, KIAA1143, ENSG00000163156, AL358933.1, ENSG00000204055, LDHA, USP39, TUFT1, AL138767.1, FLOT1, ZNF552, ENPP3, GOLPH3, ST3GAL3,
MALT1, METTL25B, CDC16, VAV3, ENSG00000279430, PCDHB6, RNF8, H3C7, RNU1-140P, PTPN12, POP1, LSM4, SCMH1, TMEM41B, NPL, AC008738.5, MIR5696, TTI2, ENSG00000259003, ENSG00000255663, GPATCH3, VRTN, FBXO7, ADRM1, CYCS,
LSM5, OR7E21P, ZNF142, MIR3150A, RPL32, ZFP64, YARS2, FANCA, PRMT9, HSPA8, RPL36, SCAMP5, HSPBAP1, EXOC7, ENSG00000258474, MTCO1P51, CEP89, TSN, BAZ1A-AS1, VPS39, SRSF5, SKP2, ENSG00000260806, C19orf85, IL18RAP,
SNX3, RGP1, ENSG00000278400, EIF2B5, SNX8, WDPCP, PGPEP1, ENSG00000260778, LPAR3, KLHL6, TRAF7, TMEM203, LOC124900339, C9orf85, INAFM1, CAPZA1, DGKZ, ICAM2, BTNL12P, NSMCE2, PM20D1, RBM45, RNVU1-2A, MRPL3, MT2A,
ENSG00000235685, TPK1, GH2, AREG, MBOAT7, RNA5SP450, TMEM184B-AS1, CUEDC1, PI4K2A, EIF3I, ENSG00000226580, ASNSD1, GPN3, SDCCAG8, DNAAF8, ANKRD17-DT, ZIC1, TSFM, NBEAP4, RPL26, NACA, TRDV2, ANKAR, ENSG00000233806, ENSG00000250339,
ENSG00000225585, SLC16A1, SNORD45C, BFSP1, ENSG00000261459, PIK3CA, ENSG00000256948, TPSG1, PRMT2IP, C4orf46, CLUL1, ROCK1, TRIM16, G6PC3, RN7SKP168, RPUSD4, THAP6, HTR5A, POLR3C, SH2B1, PDE8A, MTCO1P14, YJU2B, ABCB8, LURAP1L,
AL031665.2, PNPO, CLCN2, SLC67A1, FARSB, LINC00886, RPL17, RCHY1, USP14, ASGR1, CAMTA1, HEXIM1, LINC00896, HGSNAT, ENSG00000251298, EIF4EBP3, TPT1, ENSA, AC087588.2, ZNF764, CC2D2B, ETV3, MANF, SLC38A9, THADA,
CENPU, SRRM2, CHMP4A, AC034195.1, GUSBP11, CALM3, INTS6L, TNFRSF10B, ABTB1, AC126121.2, EIF4E2P1, CLDN4, CD63, CNEP1R1, SNORA50C, GHDC, ZMIZ1-AS1, SNRPB2, TUBGCP3, AC005410.2, AL583722.1, CHD9, METTL3, SLC22A15, ARHGEF10,
MANEA, ACAD9, C19orf38, CENPT, EFCAB14, EGF, P2RY8, SRP19, RRP1B, SFMBT2, ENSG00000272721, LRP8, ENSG00000235105, LINC02331, BORCS8, IMPDH2, MTCO1P28, AANAT, EHD3, ZWILCH, ARL4A, AC007038.2, RMP64, ALS2, GRM4,
AGR2, ASNSP4, LINC01679, ENSG00000226803, FRMD6, FAM219B, ZNF473, MIR133A1HG, FASTKD5, CACYBP, MLEC, RFXAP, LINC01812, LYPLAL1-DT, ENSG00000254517, MATN1-AS1, PANK4, AHSA1, SQSTM1, BORCS7, ADO, EXTL3, ATP6V1H, ENSG00000257489, ENSG00000176912,
MTCH2, FLRT2, BCLAF1, GPR137B, GSR, USP24, MTHFD1, URB2, SUPT7L, CCDC57, CDC123, VPS29, PIKFYVE, EIPR1, TSLIG3B, RHOBTB2, PART1, TOMM6, GRHL2, MEF2C, CEP78, DENND4B, ENSG00000253428, ENSG00000215154, MRPS14,
NR2C1, SORT1, FAM161A, TNS4, C1QC, METTL15, YY1AP1, TIAM2, CASC16, LNPEP, C1orf74, YWHAG, LOC124900316, PISD, ENSG00000280046, AC108463.3, PIAS1, TCHP, MCRIP2, NKPD1, TPD52, CYBA, ZNF638, ROR2, AC090503.2,
EOLA1-DT, LSM6, ENSG00000267121, WFDC3, COX15, ENSG00000266101, PMS2CL, IKBKE, TKT, WDR31, ENSG00000124224, RPL23AP56, ENSG00000267359, ITPK1-AS1, PCED1B-AS1, RNU6ATAC16P, PFDN5, AP004609.1, NVL, DAPK3, LMCD1, B4GAT1-DT, ENSG00000236030, ELAPOR1, PELI2,
LINC01779, AC007601.2, CRNKL1, ENSG00000253186, AC073957.1, LOC441711, PDGFB, HEXA-AS1, LRFN4, LOC124904965, MUTYH, MGLL, ONECUT3, CKMT2-AS1, RFWD3, PGAP3, HCFC1R1, PCLO, H3-3B, XPO6, HTD2, CASP8, AC025162.2, VHL, NEK8,
LPIN3, RN7SL774P, CCNL1, PRR29, STPG1, AL133243.3, TM4SF4, FDFT1, TMEM229B, ZAP70, TNS1, LINC00261, SNORD95, BNIP2, AC003991.1, NQO1-DT, SNORD42B, DIS3L, SLC43A1, LOC105376713, EIF3F, TUBB4A, RRP1, ARAP2, SKAP2,
ENSG00000245059, MRPS31P1, UQCC1, SLC25A53, LENG1, ENSG00000251111, LINC00479, VPS52, QSER1, TM7SF2, RAPGEF6, LOC105373418, GANAB, ASH1L, CAPZB, ADAM23, KDM4B, FBLN7, TBC1D19, ATP5MC2, GARNL3, TSEN54, AC006449.6, TRAPPC8, ENSG00000272524,
RBM22, ARID1B, IFRD2, AL137024.1, IFNAR1, MTUS1, RNU6-394P, MRPL10, ARHGAP19-SLIT1, WAPL-DT, KCND3-IT1, SMG7-AS1, UQCC4, HIRIP3, MRPL35, NAA15, FMN1, TP53TG1, CD27-AS1, CDK5RAP3, UBAP1, RNF186, PARP9, SLC2A11, RNU2-30P,
PPP4R4, GSPT1, CRYBA2, DEDD, TMEM232, RCC2P5, BPNT1, MIR486-2, TRIM41, AKAP2, AL162726.4, TMTC2, STYX, CLEC16A, AIP, RPF2, LRRC58, FAF1, ENSG00000227946, NECAP2, MSI2, GMNN, FOSB, AC006369.2, SNRPG,
CYB5D2, ENSG00000256566, NFIX, C11orf98P3, MTURN, DUS2, EPHA10, CDC42BPB, MINDY1, FUCA2, MIR300, PCK1, METTL1, SEC23IP, CASK, ENSG00000261559, ZMYM5, ENSG00000220326, AC034102.7, MAU2, DPM2, ZNF891, CENPC, AC122688.2, SFR1,
TAMALIN, TAX1BP1-AS1, JOSD2, LINC01011, ENSG00000064489, ENSG00000236445, FCHSD2, GPRIN2, NBAS, BOP1, ZNF470, AC104532.2, ATP5PF, TMEM69, RPS6KA2, AC005908.2, EHMT2, MAP2K3, C8orf82, ABCC10, AP4M1, WHR1, NHP2, MIS18A-AS1, DSE,
LINC02997, SEPTIN7, TXNDC16, ZNF586, ENSG00000220378, EGR1, AC079305.3, ENSG00000232756, CDK19, TNPO2, ICMT-DT, ATOX1, SANBR, INTS9, PIAS2, HPSE2, UROS, CNNM3, UBXN7, HNRNPC, GFM2, ALKBH3-AS1, ENSG00000279875, ENSG00000261863, TOMM7,
NR1I3, PRMT8, AP1G1, DIAPH1-AS1, LOC124900430, NPHP3, KLHL26, LRRC57, NUP214, CTB-30L5.1, hsa-mir-423, RAP2B, RPL28, ADAMTSL2, SPDL1, MCCC1, HMGB1, AP4E1, ADGRE3, PCYT1A, ENSG00000279699, ENSG00000243531, ENSG00000253924, KDM5D, DPCD,
PDZRN4, ASB16-AS1, ENSG00000283147, KHDC4, ENSG00000279250, FXR1, ENSG00000170919, ENSG00000240790, FAU, LPAR2, ITPA, COQ7-DT, H4C16, ENSG00000233672, EVL, KCNIP2-AS1, RARG, H2BC11, BLOC1S1, LOC100422053, AC064807.4, OTOR, EPHX1, GNPDA1, ANXA1,
GINS4, SEMA4C, PRIMPOL, STK17B, ABCC2, LINC00706, ZNF12, ENSG00000254976, MAML3, NCAPG, AIF1, HS6ST2, AC137630.3, PDCL, MSRA, CLPTM1, ABCB9, TWF1, DHDDS, TEFM, ENSG00000236439, ENPP5, PARP10, NALCN-AS1, SPICE1,
NPTN, ZNF691-DT, KATNBL1, PAFAH1B3, TRAM1, OSBPL10, ANKIB1, MFAP3, KPNA2, ENSG00000230124, ADPRS, ZNF609, THY1, EIF2S3, ACACA, ENSG00000261717, ENSG00000272410, KATNIP, AP001267.4, PLD2, PCDHGC3, ENSG00000255198, LINC00365, DDX41, AL161669.1,
DNAJC3, RRAGA, CDK5RAP1, XIST, ZNF106, JUP, MYO5B, ASPSCR1, CDIP1, PPP1CC, RNFT1-DT, RAG1, ZFYVE26, CLCF1, EEF1AKMT1, FNDC11, EPN2-AS1, CRAMP1, RMC1, POLR3B, KIF18B, COIL, ARL5B, STAT4, ALG8,
DOCK7-DT, RN7SKP127, MPDU1, ENSG00000235035, ZC3H10, GLIPR1, ENAH, CGGBP1, SYNRG, MIR4757, GTF2H4, CHEK1, ENSG00000235339, ENSG00000280987, LYSMD3, VPS8, ARL8B, MYO9B, PTPN11, FKBPL, TRIP4, AC044839.2, LRRC28, BEND6, ZNF599,
MIR5197, PHOSPHO1, XRCC3, ENSG00000280426, CAMKK2, POLE, NCBP2AS2, PLEC, MAVS, ENSG00000275320, SOCS4, OXCT1, YIPF3, SCML2, CHD3, MIR3976HG, AC009743.1, ENSG00000282682, MEF2C-AS2, CYP2U1, RNF19A, CHAC2, RNU6-1145P, LOC107984948, LMTK3,
ADGRG1, RPPH1, NRCAM, AC025259.1, TSG101, PCBP2, SCG3, B4GALNT1, MIR25, BRI3, AMBRA1, PITX2, LINC01347, ENSG00000282988, EHBP1L1, STXBP1, HDAC5, NR2C2AP, ALDH5A1, CEP104, TESK2, SLC38A7, TMEM259, AC026803.2, MED1,
RBM17, ENSG00000272146, RRM2B, CDRT8, PRDM10, TCHH, GTF3C2, SRRD, NKIRAS1, C2CD2, KIR3DL1, ASAP2, LOC100506235, MSANTD3, ALG9, MIR4650-2, RNU6-652P, CCDC50, AC073575.1, DNAJC30, TBCD, MTMR3, ENSG00000260156, TCEANC, VPS13B-DT,
OR7E94P, DYNC1I2, CLN3, CFAP44, EEF1G, AC135279.4, MIR3142HG, CPSF1, ENSG00000245552, NSUN6, SCYL3, CLCN7, C2orf68, POLR2F, FEM1A, AC023510.1, ZC3H12D, AC053503.5, ENSG00000262633, RAET1L, DCTN2, MTCO3P12, STXBP3, UBLCP1, AL391704.1,
C22orf39, ENSG00000255439, ENSG00000229715, ZC3H4, CYP19A1, LTBP1, LOC101929532, ING5, FOXA3, AC010335.1, ISCU, RN7SL181P, KMT5A, TRAJ13, ZNF277-AS1, HSPA4L, CADM1, RPL7P36, RPL41P2, THAP4, ENSG00000214439, ZDHHC16, CUBN, BLMH, TMEM186,
TUB-AS1, ENSG00000242736, DCHS2, PGLS, SDSL, PRKY, TXK, PRKG1-AS1, PIM1, MRPS18A, NDUFB3, PIGF, HPD, USF2, RHOBTB1, MIR924HG, ACE2-DT, PSMC3, R3HCC1, CFAP221, PHRF1, ENSG00000280607, KDM4A, BAIAP2, PEX14,
CDC26, PPM1D, ATAD2B, RPL35A, SPSB1, MARF1, PCGF6, DLGAP1-AS6, NSRP1, MTCO1P20, LYSMD1, HCG25, LOC124903667, FAS, CLASP1, PTGES3, PDE7B-AS1, INTS12, NOP14, RPL36AP37, TMEM138, ID2-AS1, ENSG00000220412, CACFD1, DNAJC11,
KNTC1, ZNF136, ZNF850-DT, POLB, THAP1, LARP1, ENSG00000229875, TTLL5, AC073263.2, ENSG00000225969, ENSG00000273654, SERTAD3, TBCCD1, AL450468.2, ZNF587B, DBT, WT1-AS, HPX, GIPC2, YWHAQ, ENSG00000276673, SLC7A7, SHC1, HUNK, AC074327.1,
ENSG00000224897, BROX, CDK13, CHMP2A, TRIP11, DGCR10, ENSG00000255213, DGKH, LIPJ, ENSG00000255568, RPL10A, G2E3, MIDN, AC106822.1, RTL3, OSER1, SMAD2, AC008543.5, ENSG00000253483, NPHP3-ACAD11, ENSG00000226419, PEMT, KLHDC2, ENSG00000250740, BHLHE40-AS1,
ANKUB1, ENSG00000258404, CASTOR3P, KAZN, FOXN3-AS2, PCF11, ETS1, CALN1, TTLL1, MIR2113HG, ENSG00000279048, PPP2R5B, SP8, LINC02141, IQGAP2-AS1, NSL1, SPP1, IFI6, TMEM242, IGLV11-55, KAT6A, OR2F2, ARF6, FCRL4, DHX36,
ROCK2, MBD2, NDEL1, ENSG00000234282, LINC00383, COMMD9, STS, ENSG00000236153, MARVELD3, PCBP1-AS1, ZNF408, ENSG00000237945, AP001615.1, ZSWIM8, ENSG00000272081, GLTC1, KRTAP2-3, TRIM3, YBX1, ENSG00000253845, WDR5B, S100A2, TTC39C, FIRRM, RPL8,
IFNA11P, AC092810.3, ENSG00000280186, ZNF706, XXYLT1-AS2, ENSG00000203761, POFUT2, VIRMA-DT, TOGARAM2, IQCH-AS1, SLC5A12, HSPE1-MOB4, XRN1, RPS7, ENSG00000246250, TICAM1, KIFAP3, KCTD6, ADNP2, STAU1, CACNA1D, VTA1, DNAH11, CMAS, USP43,
CELSR3, PEX5, RIF1, INTU, ENSG00000232855, PCBP1, MIR155HG, AC118553.1, MAN1C1, TAAR4P, RN7SKP59, DMKN, HARBI1, SUMF2, FGD3, ENSG00000224436, ENSG00000276678, CKS1B, LUC7L3, ENSG00000259424, PICK1, DCUN1D5, CMAHP, ENSG00000236681, MLF2,
CAP1, TLR1, IFT122, TRIM67, ENSG00000250770, TYROBP, ATF7IP2, SNHG21, HK3, TRAM2, HNRNPU, PTPRA, RNU2-47P, TAF12, LOC646012, TOMM40, KCNQ2, ENSG00000232073, PAPOLG, KIDINS220, WASHC4, NOP16, CYP4F8, AL161937.1, CIAPIN1,
ECSIT, ENSG00000257808, VPS36, RPS18, ARHGAP20, IL22, UTP23, ACAD8, LINC00870, ATL3, PTPN2, FLNC-AS1, FN1, POLG2, MDP1, LOC105371956, ERLEC1, TIAM1, AC009318.2, PDLIM3, CDH24, AC005785.1, XPO1, LOC124900322, HARS1,
AP000640.1, PSMD10, MIR4435-1, PIRT, ENSG00000267174, KCNA2, ENSG00000269181, ENSG00000272894, POFUT3, ENSG00000236911, AK5, ENSG00000279123, FBXO44, NKAIN4, SPAG4, ENSG00000205579, ENSG00000278951, EPB41L2, ARMH4, TRIM8, FAM216A, EIF4ENIF1, PSPH, ENSG00000233070, SECISBP2,
TTC14-DT, MIR3939, NLRC3, MS4A7, RNU6-92P, RFX2-AS1, PTPRC, AC092675.1, CCNK, AL133551.1, ENSG00000255139, AC073316.2, RPL21P68, ORC2, ADAM12, NELFE, ENSG00000181355, AVL9, ILRUN, SUCLG2, MIR216B, ENSG00000225981, IZUMO1, AP5Z1, RCC1,
DECR1, SWSAP1, COA6, ATP6V0C, LINC01511, PNPT1, KLHL12, DDX59, DZIP1, DMGDH, TEX10, LINC00426, LOC101928965, RN7SL132P, LITAFD, INO80B, ENSG00000258704, LINC00652, TSPAN19, IMMP1L, CLEC17A, MESD, SNORD113-4, RNU6-313P, OR7E14P,
ENSG00000231210, TROAP, ENSG00000271157, NFATC1, CASC3, NIBAN3, AC008063.2, RNA5SP264, MIR548AL, RNU4ATAC12P, TM4SF1, AC104662.2, LRRC34, ENSG00000232104, AMDHD1, ANKRD17, AC000372.1, RNU1-76P, ENSG00000283138, NEIL1, ENSG00000188646, MED24, MT-CO3, ENSG00000262728, AC005921.2,
DDX17, MARS1, PGAP6, VTRNA1-1, LINC02747, OSTC, LGALS8, ATXN1L, SLC6A6, TPGS1, TRMT10A, HLA-DPA1, CDK11A, ZNF644, ENSG00000227785, AC073115.1, GRM7, TRIM16L, OR51B2, LNCBRM, LINC01776, ECD, CHORDC1, MANBA, ARMCX3,
SLC25A4, AP001619.1, ENSG00000271938, ENSG00000279329, FGFR2, ELP5, RAB5C, RGS14, MAL2, RNU1-1, NEURL4, SPMIP3P1, SLC39A8, ENSG00000140650, PRKAB1, RNU7-35P, HAUS5-DT, SIRAL2, RTN4, UBASH3A, GRAMD1B, DYNLL1, DDX6, MSX1, CHAC1,
SIL1, ZNF200, DLEU2, LINC02709, TMEM150B, MUC12-AS1, MIR34AHG, CCDC7, CWC27, PSMA4, RAB1A, SCML1, SV2C, MTMR2, CPAP, PELI1, ENTPD6, RAB5IF, ENSG00000279320, SGK2, OARD1, AC092130.1, RPL17-C18orf32, SMNP, SSR1P2,
ANKHD1-EIF4EBP3, FITM2, ENSG00000258563, WDR33, GPX4, ENSG00000267604, EIF4A3, AC004828.1, EXOSC6, LINC02608, ENSG00000263809, IMP4, ENSG00000259699, MPHOSPH9, CETN3-AS1, USP2, SLC25A38, SLC60A2, STRN3, GTF3C2-AS2, AC020551.1, HIRA, NME1, ENSG00000249069, CTSA,
TMEM52, MRPL24, ENSG00000230832, ENSG00000144785, NEU1, PDCD7, YIPF5, NBN, ENSG00000232912, MIR3926-2, ENSG00000263884, MOCS2, ZNF543, RECQL5, KMT5B, ENSG00000278020, ENSG00000266844, PSMA5, LINC02052, ATP2B4, FAM227B, SLC39A3, AC096536.2, COX20, NOTCH4,
PRCC, R3HDM2, BTAF1, NAV3, ZNF699, ENSG00000105793, CDK8, AC008588.1, LOC100130612, ENSG00000226912, AF111167.1, AL137060.3, Z93241.1, PRKACB, DAAM1, TCEA1, NCF2, ATF7IP, EIF1B, ZNF763, ENSG00000268804, PRKAR1A, PSMB6, COPB2-DT, LINC02444,
MIR760, JAML, PRKAG1, CPT1C, DESI1, CD320, ZMYM2, BCL2L14, B3GNT3, WDR77, SYMPK, TRPV3, ANKFY1, SLC30A9, ENSG00000149557, ENSG00000218792, TNFSF9, MIR1207, MBD1, SNORD13, KMO, GLRX, RGS18, POLR2I, RNVU1-31,
TMED7-TICAM2, ENKUR, ENSG00000223734, ENSG00000273885, DLEU1-AS1, RNU1-133P, GTF3A, NR3C1, SLC26A11, AC083801.2, MRPS31, PIGN, SEC11C, NFKBIB, FOXA1, EHMT1, TPST2, ENSG00000236550, MLH3, NECTIN4, RN7SL832P, C6orf52, RPGRIP1L, TAS1R1, ZNF460,
AC015813.1, PKMYT1, DNAI3, ENSG00000225760, TP53INP2, SNORD116-29, ENSG00000226220, ZIM2, APOLD1, SMAD5-AS1, CORO1C, PSTPIP1, ZNF18, CSNK1G2, MCM10, BACC1, ENSG00000264920, HLA-DRA, ABCC3, AC007881.3, CBR3-AS1, ESYT1, ZNF43, TFEC, NR4A1

Factor: MAFK (MAF bZIP transcription factor K)
